# SATB1 (SATB homeobox 1)

Organism: Homo sapiens
Source: ChEA3 tissue library, other lower GI
Content: genes co-expressed with the factor in samples of this tissue

Co-expressed genes (300):
VAV3, LRATD1, FOXA1, RMND5A, PDE3B, SH3BGRL2, RAVER2, NEDD4L, GALNT12, NET1, NCAM1, EEIG2, GAB1, DUSP16, EML4, TSPAN6, INSM1, HEPACAM2, KCNS3, SEMA3D, GLCE, ANKMY2, CASK, IGDCC4, GALNT5,
SEMA6A, PDE1C, GALNT8, GOLIM4, VSTM2A, SATB2, NBR1, CAMK2D, PLOD2, ZNF827, IRF2BP2, ATP9A, MAGI3, EDIL3, ATP8A1, STOX2, C2orf72, SP1, LMO3, WSCD2, XK, PTGER3, FZD7, TSPAN3, DRP2,
ROBO2, BCL11B, PAG1, MACIR, SAP30L, ATP8B1, PPP1R12B, PIK3C2B, NHSL1, MTMR11, NR5A2, FRZB, SYT13, FCHSD2, PDE5A, HEPH, KANK4, FZD5, IGSF3, NEO1, IGF2BP1, LRRC55, GPC6, BMP2K, CAMK4,
DENND11, DMD, APC, FZD1, PGAP1, C3orf70, DACT1, POF1B, KLF5, GPC4, SLC27A2, MBNL3, SCGN, TMTC2, ARPIN, ABCB10, RALGPS2, CHGA, RIMS3, ZNF33B, SUCLG2, PANK1, RAD21, CCDC68, PADI2,
MYORG, PARD3B, PANK3, VPS35, FOXF2, CTPS2, RAPGEF2, PLXDC2, CDK8, DCLK1, MAB21L2, GALNT1, KLHL4, RPS6KA3, RALYL, MARCHF6, BRWD3, PKIA, TRIM71, KLHDC2, ARHGAP12, NAPEPLD, GPC3, NR3C1, IGSF1,
FOXJ3, RAB9B, H2AZ2, MYT1, CSDE1, SLC35D1, SGCD, BCAS1, MEST, ALDH5A1, SEMA6D, NRK, EIF4B, ASAP2, ATPAF1, KLF3, KLHL15, CTNNB1, UGT8, UBTD2, NRARP, ERBB3, ERLIN2, NR2C2, YPEL2,
PTPRK, TNMD, GCNT1, DOP1A, BIVM-ERCC5, NXPE2, ZNF536, CFTR, CILK1, INTS6L, SULT1E1, LBR, SOX9, SLMAP, EPCAM, MAP2K4, GPSM2, CHRM3, KITLG, NSUN7, FTOP1, PLP1, SOS2, CCDC93, MTMR4,
ITGA9, ISX, PRKACB, PCSK1, ENC1, KIAA0408, SUSD1, PCSK2, CTNND1, CAB39, ZSWIM5, APAF1, TM9SF2, MEIS2, ARHGEF26, NLRP14, NADK2, ARRDC4, PLXNA2, PRSS35, GPRIN3, NOL4L, NAB1, CD2AP, RAD23BP1,
CAND1, TAGLN3, FOXP2, EPB41, PDZRN4, MARCHF8, GRK3, SPTBN1, ANK2, FARP2, MTSS1, PRDM11, PKN2, TCF20, HS3ST5, DDAH1, MPP7, ADD3, TRIM2, PTGDR, ANKRD50, NIPAL1, ATL2, NELL1, EXOC2,
THRB, CXADR, RAP2A, EGLN1, SPRED1, KDM3A, LTA4H, ATE1, ARL5B, N4BP2, RRAS2, RAP1A, TCF21, ITPRID2, GDNF, CAST, PDE8A, PITX2, CLINT1, TBC1D9, STK38L, USP24, NR3C2, KBTBD11, MYO1B,
IGF2BP2, HEATR5B, SORBS1, FBXO34, CDKN1B, CMTM4, EIF4A2, PUM2, TRIM24, CCNG1, PAX4, WIF1, KIF5B, ITM2C, MAN1A1, SLITRK1, ZNF711, DACH1, REEP1, TBC1D12, NFATC2, PPM1A, ATP7A, PLEKHA6, GALNT3,
CLASP2, TBL1XR1, KIF5C, SENP2, PLA2G12A, MYO6, PPP4R3A, PAIP1, SPAST, RHOT1, DYRK1A, EPC2, SACK1B, NUDT4, DENND4C, CD164, NNT, NEURL1, SLITRK3, SESN1, ZC3H11A, FAT1, ITGB1BP2, KIF13A, HECA
